microRNA set: Iron metabolism in placenta
Species: Homo sapiens
Database: miEAA, miRPathDB WikiPathways mature

microRNAs (8):
hsa-miR-6128 hsa-miR-6771-3p hsa-miR-1299 hsa-miR-875-3p hsa-miR-570-5p hsa-miR-548ag hsa-miR-548ba hsa-miR-548ai
